Transcription factor: Ebf2 (early B cell factor 2) (part 1 of 5)
Species: Mus musculus
Database: TFLink, small- and large-scale evidence

Targets (14872):
1110004F10Rik, 1500011B03Rik, 1600014C23Rik, 1700001K19Rik, 1700001O22Rik, 1700003F12Rik, 1700010B08Rik, 1700010I14Rik, 1700012A03Rik, 1700012B07Rik, 1700013G24Rik, 1700018B08Rik, 1700020L13Rik, 1700025C18Rik, 1700056E22Rik, 1700064H15Rik, 1700067P10Rik, 1700069L16Rik, 1700102P08Rik, 1700109H08Rik, 1810010H24Rik, 1810024B03Rik, 1810062G17Rik, 2010109A12Rik, 2010315B03Rik,
2200002D01Rik, 2200002J24Rik, 2210016L21Rik, 2210418O10Rik, 2310009B15Rik, 2310022A10Rik, 2310033P09Rik, 2310057M21Rik, 2310061I04Rik, 2410002F23Rik, 2610008E11Rik, 2610021A01Rik, 2610318N02Rik, 2700049A03Rik, 2810021J22Rik, 2810408A11Rik, 2900026A02Rik, 3110001I22Rik, 3110018I06Rik, 3110021N24Rik, 3110070M22Rik, 3110082J24Rik, 3300002I08Rik, 3425401B19Rik, 4833439L19Rik,
4921504E06Rik, 4921508M14Rik, 4921517D22Rik, 4930404H24Rik, 4930408O17Rik, 4930442H23Rik, 4930444P10Rik, 4930447C04Rik, 4930503L19Rik, 4930507D05Rik, 4930519G04Rik, 4930519P11Rik, 4930522L14Rik, 4930523C07Rik, 4930524J08Rik, 4930550C14Rik, 4930555F03Rik, 4930558K02Rik, 4930579F01Rik, 4930596D02Rik, 4931422A03Rik, 4931429L15Rik, 4933406P04Rik, 4933407L21Rik, 4933408J17Rik,
4933415A04Rik, 4933424G06Rik, 4933427D14Rik, 4933428G20Rik, 4933430I17Rik, 5530401A14Rik, 5730522E02Rik, 5730596B20Rik, 6030452D12Rik, 6030469F06Rik, 6030498E09Rik, 6330409D20Rik, 6430548M08Rik, 6430550D23Rik, 6820408C15Rik, 8030441M13Rik, 9030612E09Rik, 9030624G23Rik, 9130008F23Rik, 9130213A22Rik, 9130230L23Rik, 9230112D13Rik, 9330159F19Rik, 9430015G10Rik, 9430097D07Rik,
9530068E07Rik, A130051J06Rik, A130057D12Rik, A1bg, A230052G05Rik, A230072I06Rik, A2m, A330017A19Rik, A3galt2, A430033K04Rik, A4galt, A530016L24Rik, A530084C06Rik, A630001G21Rik, A630023A22Rik, A630076J17Rik, A730015C16Rik, A730049H05Rik, A730061H03Rik, A730071L15Rik, A830005F24Rik, A930002H24Rik, A930003A15Rik, A930004D18Rik, A930033H14Rik,
AA474408, Aaas, Aacs, Aadacl2fm2, Aadacl4fm4, Aadat, Aagab, Aak1, Aamdc, Aamp, Aanat, Aar2, Aars1, Aars2, Aarsd1, Aasdh, Aasdhppt, Aass, Aatf, Aatk, Abat, Abca1, Abca14, Abca15, Abca17,
Abca2, Abca3, Abca4, Abca5, Abca6, Abca7, Abca8a, Abca8b, Abcb10, Abcb1b, Abcb4, Abcb6, Abcb7, Abcb8, Abcc1, Abcc10, Abcc12, Abcc2, Abcc4, Abcc5, Abcc6, Abcc8, Abcd1, Abcd2, Abcd3,
Abcd4, Abce1, Abcf1, Abcf2, Abcf3, Abcg1, Abcg2, Abcg4, Abcg5, Abcg8, Abhd10, Abhd11, Abhd12, Abhd12b, Abhd13, Abhd14a, Abhd14b, Abhd15, Abhd16a, Abhd16b, Abhd17a, Abhd17b, Abhd17c, Abhd18, Abhd2,
Abhd3, Abhd4, Abhd5, Abhd6, Abhd8, Abi1, Abi2, Abi3, Abitram, Abl1, Abl2, Ablim1, Ablim2, Ablim3, Abr, Abracl, Abraxas1, Abraxas2, Abt1, Abtb1, Abtb2, Abtb3, Acaa1a, Acaa2, Acaca,
Acacb, Acad10, Acad11, Acad12, Acad8, Acad9, Acadl, Acadm, Acads, Acadsb, Acadvl, Acan, Acap2, Acap3, Acat1, Acat2, Acat3, Acbd3, Acbd4, Acbd5, Acbd6, Acbd7, Accs, Acd, Ace,
Ace2, Ace3, Acer2, Acer3, Ache, Acin1, Ackr3, Acly, Acmsd, Aco1, Aco2, Acot1, Acot11, Acot12, Acot13, Acot2, Acot4, Acot5, Acot6, Acot7, Acot8, Acot9, Acox1, Acox2, Acox3,
Acp1, Acp2, Acp3, Acp5, Acp6, Acp7, Acrbp, Acsbg1, Acsbg2, Acsbg3, Acsf2, Acsf3, Acsl1, Acsl3, Acsl4, Acsl6, Acsm1, Acsm2, Acsm3, Acsm4, Acss1, Acss3, Acta2, Actb, Actbl2,
Actg1, Actl6a, Actl6b, Actl7b, Actl9, Actn1, Actn2, Actn3, Actn4, Actr10, Actr1a, Actr1b, Actr2, Actr3, Actr3b, Actr5, Actr8, Actrt3, Acvr1, Acvr1b, Acvr1c, Acvr2a, Acvr2b, Acvrl1, Acy1,
Acy3, Acyp1, Acyp2, Ada, Adam10, Adam11, Adam12, Adam15, Adam17, Adam19, Adam2, Adam22, Adam23, Adam3, Adam32, Adam33, Adam9, Adamdec1, Adamts1, Adamts10, Adamts12, Adamts13, Adamts14, Adamts15, Adamts16,
Adamts17, Adamts18, Adamts19, Adamts2, Adamts3, Adamts4, Adamts5, Adamts6, Adamts7, Adamts8, Adamts9, Adamtsl2, Adamtsl3, Adamtsl4, Adamtsl5, Adap1, Adap2, Adar, Adarb1, Adat1, Adat2, Adat3, Adck1, Adck2, Adck5,
Adcy1, Adcy10, Adcy2, Adcy3, Adcy5, Adcy6, Adcy7, Adcy8, Adcy9, Adcyap1r1, Add1, Add3, Adgb, Adgra1, Adgra2, Adgra3, Adgrb1, Adgrb2, Adgrb3, Adgre5, Adgrf3, Adgrg1, Adgrg3, Adgrg6, Adgrl1,
Adgrl2, Adgrl3, Adgrv1, Adh1, Adh5, Adh6b, Adh7, Adhfe1, Adi1, Adig, Adipoq, Adipor1, Adipor2, Adk, Adm, Adm2, Adnp, Adnp2, Ado, Adora1, Adora2b, Adpgk, Adprh, Adprhl1, Adprm,
Adprs, Adra1a, Adra1b, Adra1d, Adra2b, Adra2c, Adrb1, Adrb2, Adrb3, Adrm1, Adsl, Adss1, Adss2, Adtrp, Aebp2, Aen, Afap1, Afap1l1, Afap1l2, Afdn, Aff1, Aff4, Afg1l, Afg2a, Afg3l1,
Afg3l2, Afmid, Afp, Aftph, Aga, Agap1, Agap2, Agap3, Agbl2, Agbl3, Agbl4, Agbl5, Ager, Agfg1, Agfg2, Aggf1, Agk, Agl, Agmat, Agmo, Ago1, Ago2, Ago3, Ago4, Agpat1,
Agpat2, Agpat3, Agpat4, Agpat5, Agps, Agrn, Agrp, Agtpbp1, Agtrap, Agxt, Ahctf1, Ahcyl1, Ahcyl2, Ahdc1, Ahi1, Ahnak2, Ahrr, Ahsa1, Ahsa2, Ahsg, AI182371, AI854703, AI987944, Aicda, Aida,
Aif1l, Aifm1, Aifm2, Aifm3, Aig1, Aimp1, Aimp2, Aip, Aipl1, Aire, Airim, Ajap1, Ajuba, Ak1, Ak2, Ak3, Ak4, Ak5, Ak6, Ak7, Ak8, Ak9, Akain1, Akap1, Akap10,
Akap11, Akap12, Akap13, Akap17b, Akap3, Akap5, Akap6, Akap7, Akap8, Akap8l, Akap9, Akirin1, Akirin2, Akna, Aknad1, Akr1a1, Akr1b1, Akr1b10, Akr1b8, Akr1c12, Akr1c14, Akr1c19, Akr1e1, Akr7a5, Akt1,
Akt1s1, Akt2, Akt3, Aktip, Alad, Alas1, Alcam, Aldh16a1, Aldh18a1, Aldh1a2, Aldh1a3, Aldh1a7, Aldh1l1, Aldh1l2, Aldh2, Aldh3a2, Aldh3b1, Aldh3b2, Aldh3b3, Aldh4a1, Aldh5a1, Aldh6a1, Aldh7a1, Aldh9a1, Aldoa,
Aldob, Aldoc, Alg1, Alg10, Alg11, Alg12, Alg13, Alg14, Alg2, Alg3, Alg5, Alg6, Alg8, Alg9, Alk, Alkal2, Alkbh1, Alkbh2, Alkbh3, Alkbh4, Alkbh5, Alkbh6, Alkbh7, Alkbh8, Alms1,
Alox12, Alox12b, Alox12e, Alox5, Aloxe3, Alpi, Alpk1, Alpk2, Alpk3, Alpl, Als2, Als2cl, Alyref, Alyref2, Amacr, Ambra1, Amd1, Amdhd1, Amdhd2, Amer1, Amer2, Amer3, Amfr, Amh, Amhr2,
Amigo2, Amigo3, Ammecr1, Ammecr1l, Amn1, Amot, Amotl1, Amotl2, Ampd1, Ampd2, Ampd3, Amt, Amy1, Amz1, Amz2, Anapc1, Anapc10, Anapc11, Anapc13, Anapc15, Anapc16, Anapc2, Anapc4, Anapc5, Anapc7,
Ang, Angel1, Angel2, Angpt1, Angpt2, Angpt4, Angptl2, Angptl4, Angptl8, Ank, Ank1, Ank2, Ank3, Ankef1, Ankfy1, Ankhd1, Ankib1, Ankle1, Ankle2, Ankmy1, Ankmy2, Ankra2, Ankrd10, Ankrd12, Ankrd13a,
Ankrd13b, Ankrd13c, Ankrd13d, Ankrd16, Ankrd17, Ankrd2, Ankrd23, Ankrd24, Ankrd26, Ankrd27, Ankrd28, Ankrd29, Ankrd33b, Ankrd34a, Ankrd34b, Ankrd34c, Ankrd35, Ankrd37, Ankrd39, Ankrd40, Ankrd40cl, Ankrd42, Ankrd44, Ankrd45, Ankrd46,
Ankrd50, Ankrd52, Ankrd54, Ankrd55, Ankrd6, Ankrd60, Ankrd63, Ankrd65, Ankrd9, Anks1, Anks1b, Anks3, Anks6, Ankub1, Ankzf1, Anln, Ano1, Ano10, Ano2, Ano3, Ano4, Ano5, Ano6, Ano7, Ano8,
Ano9, Anp32a, Anp32b, Anp32e, Anpep, Antkmt, Antxr1, Antxr2, Anxa1, Anxa2, Anxa3, Anxa4, Anxa5, Anxa6, Anxa7, Anxa8, Anxa9, Aoc1l2, Aoc3, Aopep, Aox1, Aox2, Aox3, Aox4, Ap1ar,
Ap1b1, Ap1g1, Ap1g2, Ap1m1, Ap1s1, Ap1s2, Ap1s3, Ap2a1, Ap2a2, Ap2b1, Ap2m1, Ap2s1, Ap3b1, Ap3b2, Ap3d1, Ap3m1, Ap3m2, Ap3s1, Ap3s2, Ap4b1, Ap4e1, Ap4m1, Ap4s1, Ap5b1, Ap5m1,
Ap5s1, Ap5z1, Apaf1, Apba1, Apba2, Apba3, Apbb1, Apbb2, Apbb3, Apc, Apc2, Apcdd1, Apcs, Apeh, Apela, Apex1, Apex2, Aph1a, Aph1b, Aph1c, Api5, Apip, Aplf, Aplp1, Aplp2,
Apmap, Apoa4, Apobec1, Apobec3, Apobec4, Apobr, Apoc1, Apoc2, Apoc3, Apod, Apoe, Apol10b, Apol11a, Apol6, Apold1, Apom, Apoo, Apool, App, Appbp2, Appl1, Appl2, Aprt, Aptx, Aqp1,
Aqp11, Aqp3, Aqp5, Aqp7, Aqp9, Aqr, Araf, Arap1, Arap2, Arap3, Arb2a, Arc, Arcn1, Areg, Arel1, Arf1, Arf2, Arf3, Arf4, Arf5, Arf6, Arfgap1, Arfgap2, Arfgap3, Arfgef1,
Arfgef2, Arfgef3, Arfip1, Arfip2, Arfrp1, Arg1, Arglu1, Arhgap1, Arhgap10, Arhgap11a, Arhgap12, Arhgap15, Arhgap17, Arhgap18, Arhgap19, Arhgap20, Arhgap21, Arhgap22, Arhgap23, Arhgap24, Arhgap25, Arhgap26, Arhgap27, Arhgap28, Arhgap29,
Arhgap31, Arhgap33, Arhgap35, Arhgap36, Arhgap39, Arhgap4, Arhgap40, Arhgap42, Arhgap44, Arhgap45, Arhgap6, Arhgap8, Arhgdia, Arhgdib, Arhgdig, Arhgef1, Arhgef10, Arhgef10l, Arhgef11, Arhgef12, Arhgef15, Arhgef16, Arhgef17, Arhgef18, Arhgef19,
Arhgef2, Arhgef25, Arhgef26, Arhgef28, Arhgef3, Arhgef33, Arhgef37, Arhgef38, Arhgef39, Arhgef4, Arhgef40, Arhgef5, Arhgef7, Arhgef9, Arid1a, Arid1b, Arid2, Arid3a, Arid3b, Arid3c, Arid4a, Arid4b, Arid5a, Arih1, Arih2,
Ark2c, Ark2n, Arl1, Arl10, Arl13b, Arl14ep, Arl15, Arl16, Arl2, Arl2bp, Arl3, Arl4a, Arl4c, Arl4d, Arl5a, Arl5b, Arl5c, Arl6, Arl6ip1, Arl6ip4, Arl6ip5, Arl6ip6, Arl8a, Arl8b, Armc1,
Armc10, Armc2, Armc3, Armc5, Armc6, Armc7, Armc8, Armc9, Armcx1, Armcx2, Armcx3, Armcx4, Armcx5, Armcx6, Armh1, Armh3, Armh4, Arnt, Arpc1a, Arpc1b, Arpc2, Arpc3, Arpc4, Arpc5, Arpc5l,
Arpin, Arpp19, Arpp21, Arrb1, Arrb2, Arrdc1, Arrdc3, Arrdc4, Arrdc5, Arsa, Arsb, Arsg, Arsk, Art1, Art5, Artn, Arv1, Arvcf, Arx, As3mt, Asah1, Asap1, Asap2, Asap3, Asb1,
Asb10, Asb11, Asb12, Asb13, Asb15, Asb2, Asb3, Asb4, Asb6, Asb7, Asb8, Ascc1, Ascc2, Ascc3, Ascl3, Ascl4, Ascl5, Asf1a, Asf1b, Asgr1, Asgr2, Ash1l, Ash2l, Asic1, Asic2,
Asic3, Asic4, Asic5, Asl, Asns, Asnsd1, Aspa, Asph, Asphd1, Asphd2, Aspm, Aspn, Asprv1, Aspscr1, Asrgl1, Ass1, Aste1, Astl, Astn1, Asxl1, Asxl2, Asxl3, Atad1, Atad2, Atad2b,
Atad3a, Atad5, Atat1, Atcay, Ate1, Atf1, Atf2, Atf3, Atf4, Atf5, Atf6, Atf6b, Atf7, Atf7ip, Atf7ip2, Atg10, Atg101, Atg12, Atg13, Atg14, Atg16l1, Atg16l2, Atg2a, Atg2b, Atg3,
Atg4a, Atg4b, Atg4c, Atg4d, Atg5, Atg5lrt, Atg7, Atg9a, Atg9b, Atic, Atl1, Atl2, Atl3, Atm, Atmin, Atn1, Atoh1, Atoh7, Atoh8, Atosa, Atosb, Atox1, Atp10a, Atp10d, Atp11a,
Atp11b, Atp11c, Atp13a1, Atp13a2, Atp13a3, Atp13a4, Atp1a1, Atp1a2, Atp1a3, Atp1a4, Atp1b1, Atp1b2, Atp1b3, Atp23, Atp2a1, Atp2a2, Atp2a3, Atp2b1, Atp2b2, Atp2b4, Atp2c1, Atp2c2, Atp4a, Atp4b, Atp5f1a,
Atp5f1b, Atp5f1c, Atp5f1d, Atp5f1e, Atp5if1, Atp5mc1, Atp5mc2, Atp5mc3, Atp5me, Atp5mf, Atp5mg, Atp5mj, Atp5mk, Atp5pb, Atp5pd, Atp5pf, Atp5po, Atp6ap1, Atp6ap2, Atp6v0a1, Atp6v0a2, Atp6v0b, Atp6v0c, Atp6v0d1, Atp6v0e2,
Atp6v1a, Atp6v1b2, Atp6v1c1, Atp6v1c2, Atp6v1d, Atp6v1e1, Atp6v1f, Atp6v1g1, Atp6v1g2, Atp6v1h, Atp7a, Atp7b, Atp8a1, Atp8a2, Atp8b1, Atp8b2, Atp8b3, Atp8b4, Atp9a, Atp9b, Atpaf1, Atpaf2, Atpsckmt, Atr, Atraid,
Atrip, Atrn, Atrnl1, Atxn1, Atxn10, Atxn1l, Atxn2, Atxn2l, Atxn3, Atxn7, Atxn7l1, Atxn7l2, Atxn7l3, Atxn7l3b, AU040320, AU041133, Auh, Aunip, Aup1, Aurka, Aurkaip1, Aurkb, Auts2, Aven, Avil,
Avl9, Avp, Avpi1, Avpr1a, AW146154, AW551984, AW554918, Awat2, Axdnd1, Axin1, Axin2, Axl, AY074887, AY358078, Azgp1, Azi2, Azin1, Azin2, B230104I21Rik, B230217C12Rik, B230307C23Rik, B2m, B3galnt1, B3galnt2, B3galt1,
B3galt4, B3galt5, B3galt6, B3galt9, B3gat1, B3gat2, B3gat3, B3glct, B3gnt3, B3gnt5, B3gnt7, B3gnt8, B3gnt9, B4galnt1, B4galnt2, B4galnt4, B4galt1, B4galt2, B4galt3, B4galt4, B4galt5, B4galt6, B4galt7, B4gat1, B630019K06Rik,
B9d1, B9d2, Baalc, Baat, Babam1, Babam2, Bacc1, Bace1, Bace2, Bach1, Bach2, Bad, Bag1, Bag2, Bag4, Bag5, Bag6, Bahcc1, Bahd1, Baiap2, Baiap2l1, Baiap2l2, Baiap3, Bak1, Bambi,
Banf1, Banp, Bap1, Bard1, Barhl1, Barhl2, Barx2, Basp1, Batf2, Bax, Baz1a, Baz1b, Baz2a, Baz2b, BB014433, BB019430, Bbc3, Bbip1, Bbof1, Bbox1, Bbs1, Bbs10, Bbs12, Bbs4, Bbs5,
Bbs7, Bbs9, Bbx, BC024139, BC024978, BC025920, BC034090, BC048679, BC049762, BC051142, BC053393, BC106179, Bcam, Bcan, Bcap29, Bcap31, Bcar3, Bcas1, Bcas2, Bcas3, Bcat1, Bcat2, Bccip, Bche, Bckdha,
Bckdk, Bcl10, Bcl11a, Bcl11b, Bcl2, Bcl2l1, Bcl2l11, Bcl2l12, Bcl2l13, Bcl2l14, Bcl2l2, Bcl3, Bcl6, Bcl6b, Bcl7a, Bcl7b, Bcl7c, Bcl9, Bcl9l, Bclaf1, Bclaf3, Bco1, Bcor, Bcorl1, Bcs1l,
Bdh1, Bdh2, Bdkrb1, Bdkrb2, Bdnf, Bdp1, Bean1, Becn1, Begain, Bend3, Bend4, Bend5, Bend6, Bend7, Best1, Bet1, Bet1l, Bex1, Bex6, Bfar, Bfsp1, Bfsp2, Bhlha15, Bhlhb9, Bhlhe23,
Bhlhe40, Bhlhe41, Bhmt, Bicc1, Bicd1, Bicd2, Bicdl1, Bicral, Bid, Bik, Bin1, Bin2, Bin3, Birc2, Birc3, Birc5, Birc6, Bivm, Blcap, Blk, Blm, Blmh, Blnk, Bloc1s1, Bloc1s2,
Bloc1s3, Bloc1s4, Bloc1s5, Bloc1s6, Bltp1, Bltp3a, Blvra, Blvrb, Blzf1, Bmal1, Bmal2, Bmerb1, Bmf, Bmi1, Bmp1, Bmp2, Bmp2k, Bmp4, Bmp6, Bmp7, Bmp8a, Bmper, Bmpr1a, Bmpr1b, Bmpr2,
Bms1, Bmx, Bnc1, Bnc2, Bnip1, Bnip2, Bnip3, Bnip3l, Bnipl, Boc, Bod1, Bod1l, Bok, Bola1, Bola2, Bola3, Boll, Bop1, Bora, Borcs5, Borcs6, Borcs7, Borcs8, Bpgm, Bphl,
Bpifa3, Bpifa5, Bpifb2, Bpifb3, Bpifb4, Bpifb5, Bpifc, Bpnt1, Bpnt2, Bptf, Braf, Brap, Brat1, Brca1, Brca2, Brcc3, Brd1, Brd10, Brd2, Brd3, Brd4, Brd7, Brd8, Brd9, Brdt,
Brf1, Brf2, Bri3bp, Bricd5, Brinp1, Brinp2, Brip1, Brix1, Brk1, Brme1, Brms1, Brms1l, Brox, Brpf1, Brpf3, Brsk1, Brsk2, Brwd1, Brwd3, Bscl2, Bsdc1, Bsg, Bsn, Bst2, Btaf1,
Btbd1, Btbd10, Btbd16, Btbd17, Btbd18, Btbd19, Btbd2, Btbd3, Btbd6, Btbd7, Btbd8, Btbd9, Btc, Btd, Btf3, Btf3l4, Btg1, Btg2, Btg3, Btg4, Btla, Btn2a2, Btnl1, Btnl10, Btnl6,
Btrc, Bub1, Bub1b, Bub3, Bud13, Bud23, Bud31, Bysl, Bzw1, Bzw2, C030005K15Rik, C130050O18Rik, C1d, C1galt1, C1galt1c1, C1qb, C1qbp, C1qc, C1ql1, C1ql4, C1qtnf1, C1qtnf12, C1qtnf2, C1qtnf3, C1qtnf4,
C1qtnf5, C1qtnf6, C1qtnf9, C1ra, C1rl, C1s1, C2, C2cd2, C2cd2l, C2cd3, C2cd4b, C2cd4c, C2cd5, C3, C4b, C4bp, C5ar2, C6, C7, C730034F03Rik, C8b, C8g, Ca10, Ca11, Ca12,
Ca13, Ca14, Ca2, Ca3, Ca4, Ca5a, Ca7, Ca8, Ca9, Caap1, Cab39, Cab39l, Cabcoco1, Cabin1, Cables1, Cables2, Cabp1, Cabp2, Cabp4, Cabp7, Cabyr, Cacfd1, Cachd1, Cacna1a, Cacna1b,
Cacna1c, Cacna1d, Cacna1e, Cacna1f, Cacna1g, Cacna1h, Cacna1i, Cacna1s, Cacna2d1, Cacna2d2, Cacna2d3, Cacna2d4, Cacnb1, Cacnb2, Cacnb3, Cacnb4, Cacng2, Cacng3, Cacng4, Cacng5, Cacng6, Cacng7, Cacng8, Cactin, Cacul1,
Cacybp, Cad, Cadm1, Cadm3, Cadm4, Cadps, Cadps2, Cage1, Calb2, Calca, Calcoco1, Calcr, Calcrl, Cald1, Calhm1, Calhm4, Calhm5, Calhm6, Calm1, Calm2, Calm3, Calml4, Caln1, Calr, Calr3,
Calu, Caly, Camk1, Camk1d, Camk1g, Camk2a, Camk2b, Camk2d, Camk2g, Camk2n1, Camk2n2, Camkk1, Camkk2, Camkmt, Camkv, Caml, Camp, Camsap1, Camsap2, Camta1, Camta2, Cand1, Cand2, Cant1, Canx,
Cap1, Cap2, Capn1, Capn10, Capn12, Capn15, Capn2, Capn3, Capn5, Capn7, Capn9, Capns1, Caprin1, Caprin2, Caps2, Capza1, Capza2, Capzb, Card10, Card11, Card14, Carf, Carhsp1, Carinh, Carm1,
Carmil1, Carmil3, Carnmt1, Carns1, Cars1, Cars2, Cartpt, Casc3, Casd1, Cask, Caskin1, Caskin2, Casp16, Casp2, Casp3, Casp4, Casp6, Casp8, Casp8ap2, Casp9, Casq1, Casq2, Casr, Cass4, Cast,
Castor1, Castor2, Casz1, Cat, Catip, Catsper2, Catsperd, Catspere2, Catsperg1, Catsperz, Cav1, Cav2, Cavin1, Cavin2, Cavin3, Cbarp, Cbfa2t2, Cbfa2t3, Cbfb, Cbl, Cblb, Cblc, Cbll1, Cbln1, Cbln2,
Cbln3, Cbr1, Cbr2, Cbr3, Cbr4, Cbs, Cbx1, Cbx2, Cbx4, Cbx5, Cbx6, Cbx7, Cbx8, Cby3, Cc2d1a, Cc2d1b, Cc2d2a, Ccar1, Ccar2, Ccbe1, Ccdc102a, Ccdc107, Ccdc110, Ccdc112, Ccdc116,
Ccdc117, Ccdc12, Ccdc120, Ccdc121rt3, Ccdc122, Ccdc124, Ccdc125, Ccdc126, Ccdc127, Ccdc13, Ccdc134, Ccdc136, Ccdc137, Ccdc138, Ccdc14, Ccdc141, Ccdc146, Ccdc148, Ccdc149, Ccdc15, Ccdc150, Ccdc152, Ccdc157, Ccdc158, Ccdc159,
Ccdc162, Ccdc163, Ccdc167, Ccdc17, Ccdc170, Ccdc171, Ccdc174, Ccdc177, Ccdc18, Ccdc181, Ccdc183, Ccdc185, Ccdc187, Ccdc190, Ccdc191, Ccdc192, Ccdc196, Ccdc22, Ccdc24, Ccdc25, Ccdc28a, Ccdc28b, Ccdc3, Ccdc30, Ccdc32,
Ccdc33, Ccdc34, Ccdc38, Ccdc39, Ccdc40, Ccdc42, Ccdc43, Ccdc47, Ccdc50, Ccdc51, Ccdc57, Ccdc59, Ccdc6, Ccdc60, Ccdc61, Ccdc62, Ccdc63, Ccdc66, Ccdc68, Ccdc69, Ccdc71, Ccdc73, Ccdc74a, Ccdc77, Ccdc78,
Ccdc7b, Ccdc8, Ccdc80, Ccdc81, Ccdc83, Ccdc85a, Ccdc85b, Ccdc85c, Ccdc86, Ccdc87, Ccdc88a, Ccdc88c, Ccdc9, Ccdc90b, Ccdc91, Ccdc92, Ccdc92b, Ccdc93, Ccdc97, Ccdc9b, Ccer2, Ccin, Cck, Cckar, Ccl1,
Ccl12, Ccl17, Ccl2, Ccl20, Ccl25, Ccl27a, Ccl9, Ccm2, Ccm2l, Ccn1, Ccn2, Ccn4, Ccn5, Ccna1, Ccna2, Ccnb1, Ccnb2, Ccnc, Ccnd1, Ccnd2, Ccnd3, Ccndbp1, Ccne1, Ccne2, Ccnf,
Ccng1, Ccng2, Ccnh, Ccni, Ccnj, Ccnjl, Ccnk, Ccnl1, Ccnl2, Ccno, Ccnq, Ccnt1, Ccnt2, Ccny, Ccnyl1, Ccp110, Ccpg1, Ccr10, Ccr5, Ccr6, Ccr9, Ccrl2, Ccs, Ccsap, Ccser1,
Ccser2, Cct3, Cct4, Cct5, Cct6b, Cct7, Cct8, Cct8l1, Ccz1, Cd101, Cd109, Cd151, Cd164, Cd164l2, Cd1d1, Cd2, Cd200, Cd209f, Cd248, Cd24a, Cd276, Cd28, Cd2ap, Cd2bp2, Cd300a,
Cd300lb, Cd300lg, Cd302, Cd320, Cd34, Cd36, Cd37, Cd38, Cd4, Cd40, Cd47, Cd55, Cd55b, Cd59b, Cd6, Cd63, Cd68, Cd69, Cd70, Cd72, Cd74, Cd79b, Cd82, Cd83, Cd9,
Cd99l2, Cda, Cdadc1, Cdan1, Cdc123, Cdc14a, Cdc14b, Cdc16, Cdc20, Cdc20b, Cdc23, Cdc25a, Cdc25b, Cdc25c, Cdc26, Cdc27, Cdc34, Cdc37, Cdc37l1, Cdc40, Cdc42, Cdc42bpa, Cdc42bpb, Cdc42bpg, Cdc42ep1,
Cdc42ep2, Cdc42ep3, Cdc42ep4, Cdc42ep5, Cdc42se1, Cdc42se2, Cdc45, Cdc50a, Cdc5l, Cdc6, Cdc7, Cdc73, Cdca2, Cdca3, Cdca4, Cdca5, Cdca7, Cdca7l, Cdca8, Cdcp2, Cdh10, Cdh11, Cdh12, Cdh13, Cdh15,
Cdh16, Cdh18, Cdh2, Cdh20, Cdh22, Cdh23, Cdh24, Cdh4, Cdh6, Cdh7, Cdh8, Cdhr1, Cdhr4, Cdhr5, Cdin1, Cdip1, Cdipt, Cdiptos, Cdk1, Cdk10, Cdk11b, Cdk12, Cdk13, Cdk14, Cdk15,
Cdk16, Cdk17, Cdk18, Cdk19, Cdk2, Cdk20, Cdk2ap1, Cdk2ap2, Cdk4, Cdk5, Cdk5r1, Cdk5r2, Cdk5rap1, Cdk5rap2, Cdk5rap3, Cdk6, Cdk7, Cdk8, Cdk9, Cdkal1, Cdkl1, Cdkl2, Cdkl3, Cdkl5, Cdkn1a,
Cdkn1b, Cdkn2a, Cdkn2aip, Cdkn2b, Cdkn2c, Cdkn2d, Cdkn3, Cdnf, Cdo1, Cdon, Cdpf1, Cdr2, Cdr2l, Cdrt4, Cds1, Cds2, Cdsn, Cdt1, Cdv3, Cdx2, Cdyl, Cdyl2, Ceacam1, Ceacam10, Ceacam15,
Ceacam16, Ceacam9, Cebpa, Cebpb, Cebpd, Cebpg, Cebpz, Cebpzos, Cecr2, Celf1, Celf2, Celf3, Celf5, Celf6, Celsr2, Celsr3, Cemip, Cemip2, Cenatac, Cend1, Cenpa, Cenpb, Cenpc1, Cenpe, Cenpf,
Cenph, Cenpi, Cenpk, Cenpl, Cenpm, Cenpn, Cenpo, Cenpp, Cenpq, Cenps, Cenpt, Cenpu, Cenpv, Cenpw, Cenpx, Cep104, Cep112, Cep120, Cep126, Cep128, Cep131, Cep135, Cep152, Cep162, Cep164,
Cep170, Cep170b, Cep19, Cep192, Cep20, Cep250, Cep290, Cep295, Cep295nl, Cep350, Cep41, Cep44, Cep55, Cep57, Cep57l1, Cep63, Cep68, Cep70, Cep72, Cep76, Cep78, Cep83, Cep85, Cep85l, Cep89,
Cep95, Cep97, Cept1, Cer1, Cercam, Cerk, Cerkl, Cers1, Cers2, Cers4, Cers5, Cers6, Cert1, Ces1d, Ces1f, Ces2e, Ces4a, Cetn2, Cetn3, Cetn4, Cfap100, Cfap119, Cfap126, Cfap144, Cfap157,
Cfap161, Cfap184, Cfap20, Cfap206, Cfap20dc, Cfap210, Cfap221, Cfap251, Cfap263, Cfap298, Cfap299, Cfap300, Cfap36, Cfap410, Cfap44, Cfap45, Cfap46, Cfap47, Cfap52, Cfap53, Cfap54, Cfap57, Cfap58, Cfap61, Cfap65,
Cfap69, Cfap74, Cfap77, Cfap91, Cfap97, Cfap97d1, Cfap97d2, Cfd, Cfdp1, Cfh, Cfi, Cfl1, Cfl2, Cflar, Cggbp1, Cgn, Cgnl1, Cgref1, Cgrrf1, Ch25h, Chac1, Chac2, Chadl, Chaf1a, Chaf1b,
Champ1, Chchd1, Chchd10, Chchd2, Chchd2l2, Chchd3, Chchd4, Chchd5, Chchd6, Chchd7, Chd1, Chd1l, Chd2, Chd3, Chd4, Chd5, Chd6, Chd7, Chd8, Chd9, Chdh, Chek1, Chek2, Cherp, Chfr,
Chi3l1, Chic1, Chic2, Chid1, Chil3, Chil6, Chka, Chkb, Chl1, Chmp1a, Chmp1b2, Chmp2a, Chmp2b, Chmp3, Chmp4b, Chmp4c, Chmp5, Chmp6, Chmp7, Chn1, Chn2, Chordc1, Chp1, Chpf, Chpf2,
Chpt1, Chrac1, Chrd, Chrdl1, Chrdl2, Chrm2, Chrm3, Chrm5, Chrna2, Chrna3, Chrna4, Chrna5, Chrna6, Chrnb1, Chrnb2, Chrnb4, Chrne, Chrng, Chst10, Chst11, Chst12, Chst14, Chst15, Chst2, Chst3,
Chst4, Chst5, Chst7, Chst8, Chst9, Chsy1, Chsy3, Chtf18, Chtf8, Chtop, Chuk, Churc1, Ciao1, Ciao2a, Ciao2b, Ciao3, Ciapin1, Ciart, Cib1, Cib2, Cib3, Cib4, Cibar1, Cibar2, Cic,
Cidea, Cideb, Cidec, Cilk1, Cilp, Cilp2, Cimap1a, Cimap1b, Cimap1d, Cimap2, Cimap3, Cimip2a, Cimip2b, Cimip5, Cinp, Cip2a, Cipc, Cirbp, Cirsr, Cisd1, Cisd2, Cisd3, Cish, Cit, Cited1,
Cited2, Cited4, Ciz1, CK137956, Ckap2, Ckap2l, Ckap4, Ckap5, Ckb, Cklf, Ckmt1, Cks1b, Cks2, Clasp1, Clasp2, Clasrp, Clba1, Clca2, Clca3a2, Clca4b, Clcc1, Clcf1, Clcn1, Clcn2, Clcn3,
Clcn4, Clcn5, Clcn6, Clcn7, Clcnkb, Cldn1, Cldn10, Cldn11, Cldn12, Cldn14, Cldn15, Cldn2, Cldn22, Cldn24, Cldn3, Cldn34c1, Cldn4, Cldn7, Cldn9, Cldnd1, Clec12b, Clec14a, Clec16a, Clec18a, Clec2d,
Clec2h, Clec2l, Clec3b, Clec4b1, Clec4g, Clgn, Clhc1, Clic1, Clic4, Clic5, Clint1, Clip1, Clip2, Clip3, Clk1, Clk2, Clk3, Clk4, Cln3, Cln5, Cln6, Cln8, Clnk, Clns1a, Clock,
Clp1, Clpb, Clpp, Clptm1, Clptm1l, Clpx, Clrn1, Clspn, Clstn1, Clstn2, Clstn3, Clta, Cltb, Cltc, Clu, Cluh, Clvs1, Clvs2, Clxn, Clybl, Cma1, Cmah, Cmas, Cmbl, Cmc1,
Cmc2, Cmc4, Cmip, Cmklr1, Cmklr2, Cmpk1, Cmpk2, Cmss1, Cmtm1, Cmtm2a, Cmtm4, Cmtm6, Cmtm7, Cmtm8, Cmtr1, Cmtr2, Cmya5, Cnbd2, Cnbp, Cndp1, Cndp2, Cnep1r1, Cnfn, Cnga2, Cngb1,
Cnih1, Cnih2, Cnih3, Cnih4, Cnksr1, Cnksr2, Cnksr3, Cnn3, Cnnm1, Cnnm2, Cnnm3, Cnnm4, Cnot1, Cnot10, Cnot11, Cnot12, Cnot2, Cnot3, Cnot4, Cnot6, Cnot6l, Cnot7, Cnot8, Cnot9, Cnp,
Cnppd1, Cnpy1, Cnpy2, Cnpy3, Cnpy4, Cnr1, Cnrip1, Cnst, Cntd1, Cntfr, Cntln, Cntn1, Cntn2, Cntn4, Cntn5, Cntn6, Cntnap1, Cntnap2, Cntnap3, Cntnap4, Cntnap5b, Cntrl, Cntrob, Coa3, Coa4,
Coa5, Coa6, Coa7, Coa8, Coasy, Cobl, Cobll1, Coch, Cog1, Cog2, Cog3, Cog4, Cog5, Cog6, Cog7, Cog8, Coil, Col10a1, Col11a1, Col11a2, Col12a1, Col13a1, Col15a1, Col16a1, Col18a1,
Col19a1, Col1a1, Col1a2, Col20a1, Col22a1, Col23a1, Col24a1, Col25a1, Col26a1, Col27a1, Col2a1, Col3a1, Col4a1, Col4a2, Col4a5, Col4a6, Col5a1, Col5a3, Col6a1, Col6a2, Col6a3, Col6a4, Col6a5, Col6a6, Col7a1,
Col8a1, Col8a2, Col9a2, Col9a3, Colec12, Colgalt1, Colgalt2, Colq, Commd1, Commd10, Commd1b, Commd2, Commd3, Commd4, Commd5, Commd6, Commd7, Commd8, Commd9, Comt, Comtd1, Cop1, Copa, Copb1, Copb2,
Cope, Copg1, Copg2, Coprs, Cops2, Cops3, Cops4, Cops5, Cops6, Cops7a, Cops7b, Cops8, Cops9, Copz1, Copz2, Coq10a, Coq10b, Coq2, Coq3, Coq4, Coq5, Coq6, Coq7, Coq8a, Coq8b,
Coq9, Corin, Coro1a, Coro1b, Coro1c, Coro2a, Coro2b, Coro6, Coro7, Cotl1, Cox10, Cox11, Cox14, Cox15, Cox16, Cox17, Cox18, Cox19, Cox20, Cox4i1, Cox4i2, Cox5a, Cox5b, Cox5b-ps, Cox6a1,
Cox6b1, Cox6b2, Cox6c, Cox7a1, Cox7a2, Cox7c, Cox8a, Coxfa4, Coxfa4l2, Coxfa4l3, Cp, Cpa1, Cpa2, Cpa4, Cpa6, Cpap, Cpd, Cpe, Cpeb1, Cpeb2, Cpeb3, Cpeb4, Cped1, Cplane1, Cplane2,
Cplx1, Cplx3, Cpm, Cpn1, Cpn2, Cpne1, Cpne2, Cpne3, Cpne4, Cpne5, Cpne6, Cpne7, Cpne8, Cpne9, Cpped1, Cpq, Cpsf1, Cpsf2, Cpsf3, Cpsf4, Cpsf4l, Cpsf6, Cpsf7, Cpt1a, Cpt1b,
Cpt1c, Cpt2, Cptp, Cpvl, Cpz, Cr1l, Crabp2, Cracd, Cracdl, Cracr2a, Cracr2b, Cradd, Cramp1, Crat, Crb1, Crb2, Crbn, Crcp, Creb1, Creb3, Creb3l1, Creb3l2, Creb3l3, Creb3l4, Creb5,
Crebl2, Crebrf, Crebzf, Creg1, Creld1, Creld2, Crem, Crhr1, Crhr2, Crim1, Crip1, Crip2, Cript, Cripto, Crisp1, Crispld1, Crispld2, Crk, Crkl, Crlf2, Crlf3, Crls1, Crmp1, Crnkl1, Crocc,
Crocc2, Crot, Crp, Crtac1, Crtap, Crtc1, Crtc2, Crtc3, Crx, Crxos, Cry1, Cry2, Cryab, Cryba1, Cryba2, Cryba4, Crybb1, Crybb2, Crybb3, Crybg1, Crybg2, Crybg3, Cryge, Crygn, Cryl1,
Crym, Cryz, Cryzl1, Cryzl2, Cs, Csdc2, Csde1, Cse1l, Csf1, Csgalnact1, Csgalnact2, Csk, Csmd1, Csmd3, Csn1s1, Csn1s2b, Csn3, Csnk1a1, Csnk1d, Csnk1e, Csnk1g1, Csnk1g2, Csnk1g3, Csnk2a1, Csnk2a2,
Csnk2b, Cspg4, Cspg4b, Cspg5, Cspp1, Csrnp2, Csrnp3, Csrp1, Csrp2, Cst11, Cst13, Cst3, Cst8, Cstad, Cstdc2, Cstdc6, Cstf2, Cstf2t, Cstf3, Ct55, Ctbp1, Ctbp2, Ctbs, Ctc1, Ctcf,
Ctdnep1, Ctdp1, Ctdsp1, Ctdsp2, Ctdspl2, Ctf2, Cth, Cthrc1, Ctif, Ctla2a, Ctla4, Ctnna1, Ctnna2, Ctnna3, Ctnnal1, Ctnnb1, Ctnnbip1, Ctnnbl1, Ctnnd1, Ctnnd2, Ctns, Ctps1, Ctps2, Ctr9, Ctrc
